microRNA set: Zfand5
Species: Mus musculus
Database: miEAA, miRTarBase mature

microRNAs (12):
mmu-miR-344d-3p, mmu-miR-669e-3p, mmu-miR-466f-3p, mmu-miR-329-3p, mmu-miR-669c-3p, mmu-miR-344e-3p, mmu-miR-3101-5p, mmu-miR-467f, mmu-miR-362-3p, mmu-miR-466q, mmu-miR-410-3p, mmu-miR-3071-5p
